Organism: Gallus gallus
Source: Gene Ontology annotations
Aspect: biological process
Evidence codes: ISS sequence or structural similarity

Genes annotated directly (1):
- HAS2 (hyaluronan synthase 2): involved in, ISS

GO term: renal water absorption
A renal system process in which water is taken up from the collecting ducts and proximal and distal loops of the nephron. In non-mammalian species, absorption may occur in related structures.
Identifier: GO:0070295
Synonyms: nephron water absorption; renal water reabsorption
Parent terms: is a renal water transport; is a renal absorption
